# skeletal muscle fiber development

Organism: Homo sapiens
Source: Harmonizome dataset GO Biological Process Annotations
Set type: biological process
Association: gene-biological process associations from curated gene annotations
Measurement: association by literature curation

The process whose specific outcome is the progression of the skeletal muscle fiber over time, from its formation to the mature structure. Muscle fibers are formed by the maturation of myotubes. They can be classed as slow, intermediate/fast or fast. (Gene Ontology, GO_0048741)

Genes (19):
STAC3, DNER, ACTA1, MYOD1, XK, PPP3CA, WNT10B, MYOG, KEL, SKI, BIN3, MYORG, CAV2, HOMER1, GPX1, CACNA1S, SMO, P2RX2, RYR1

Link: http://amigo.geneontology.org/amigo/term/GO:0048741
